# pigmented paravenous chorioretinal atrophy

Organism: Homo sapiens
Source: Rat Genome Database disease ontology annotations
Evidence codes: EXP inferred from experiment; IAGP association of genotype and phenotype

An eye disease characterized by the presence of bone corpuscle pigmentation in a paravenous distribution in the ocular fundus that has material basis in heterozygous mutation in the CRB1 gene on chromosome 1q31.3.

Genes annotated directly (1):
- CRB1 (crumbs cell polarity complex component 1): EXP from CTD; IAGP from ClinVar; IAGP from OMIM; 12 more

Identifier: DOID:0111541
Synonyms: PIGMENTED PARAVENOUS RETINOCHOROIDAL ATROPHY; PPCRA; PPRCA
Parent terms: is a autosomal dominant disease; is a retinal degeneration; is a Hereditary Eye Diseases
